Gene set: Insulin receptor complex
Species: Homo sapiens
Database: Enrichr library Jensen COMPARTMENTS
Set type: proteins located in a subcellular compartment
Resource: http://compartments.jensenlab.org/

Genes (156):
ABCC8 ADD3 ADIPOQ AGER AKT1 AKT2 AOC2 AOC3 AP3S1 APOB APP ARF3 ASB6 ATP5MJ BAIAP2L1 BAIAP2L2 CADM2 CAV1 CAV3 CBL CDC42 COL25A1 CRK DENND4C DEPTOR
DGKD DMPK DOK5 EGF EIF4EBP1 ENPP1 FBXO24 FOXM1 FOXO1 FOXO3 FRMD4B FURIN FYN G6PC1 GAB1 GCG GCK GHRL GPR83 GRB10 GRB14 GRB2 GSK3A GSK3B GYS1
HNRNPU HSA-MIR-383-5P IAPP IARS1 IDE IGF1 IGF1R IGF2 IGFBP1 IGFBP2 INS INSR INSRR IRS1 IRS2 IRS4 JAK2 KHDRBS1 LEP LPL LTK MACROD1 MAPK8 MBNL1 MBNL3
MIR384 MIS18A MLST8 MORN4 MPPH MTMR1 MTOR MTTP MYC NAALAD2 NAMPT NISCH NOS3 NPY NPY5R PDE3B PDPK1 PDX1 PHIP PI3 PIK3CA PIK3R1 PIKFYVE PIR PLEK
PLEKHF2 PLIN1 PNMA3 PPARG PRDM10 PRKAG3 PRKCZ PTPN1 PTPN11 PTPN2 PTPRB PTPRH PTPRU RACK1 RAP2B RAPGEF1 RBP4 RETN ROS1 RPL38 RPS6 RPS6KB1 RPTOR SCD SCGB1D4
SH2B1 SHC1 SLC2A1 SLC2A12 SLC2A14 SLC2A2 SLC2A3 SLC2A4 SLC2A8 SNAP23 SOCS3 SOCS4 SOCS7 SORBS1 SORBS2 SRC SREBF1 STX4 SYNCRIP TBC1D1 TBC1D4 TELO2 TFRC TNF TSC2
TSPAN2 TTI1 UCP2 WASF2 XK ZKSCAN1
